GOBP_NUCLEOSIDE_SALVAGE
Homo sapiens, MSigDB 2026.2.Hs, GO biological process

nucleoside salvage

Exact source: GO:0043174

Members (9):
- ADK (adenosine kinase)
- DCTD (dCMP deaminase)
- DNPH1 (2'-deoxynucleoside 5'-phosphate N-hydrolase 1)
- HPRT1 (hypoxanthine phosphoribosyltransferase 1)
- PGM2 (phosphoglucomutase 2)
- PRTFDC1 (phosphoribosyl transferase domain containing 1)
- QNG1 (Q-nucleotide N-glycosylase 1)
- TK2 (thymidine kinase 2)
- UCKL1 (uridine-cytidine kinase 1 like 1)
